Set: GOBP_POSITIVE_REGULATION_OF_TRANSLATION
Species: Homo sapiens
Database: MSigDB 2026.2.Hs, GO biological process
Description: positive regulation of translation
Exact source: GO:0045727

Members (138):
- ABCF1 (ATP binding cassette subfamily F member 1)
- AGO2 (argonaute RISC catalytic component 2)
- AKT2 (AKT serine/threonine kinase 2)
- BCL3 (BCL3 transcription coactivator)
- BOLL (boule RNA binding protein)
- C1QBP (complement C1q binding protein)
- CCL5 (C-C motif chemokine ligand 5)
- CD28 (CD28 molecule)
- CIRBP (cold inducible RNA binding protein)
- CNBP (CCHC-type zinc finger nucleic acid binding protein)
- COA3 (cytochrome c oxidase assembly factor 3)
- CPEB3 (cytoplasmic polyadenylation element binding protein 3)
- CSDE1 (cold shock domain containing E1)
- CTIF (cap binding complex dependent translation initiation factor)
- DAZ1 (deleted in azoospermia 1)
- DAZ2 (deleted in azoospermia 2)
- DAZ3 (deleted in azoospermia 3)
- DAZ4 (deleted in azoospermia 4)
- DAZL (deleted in azoospermia like)
- DDX3X (DEAD-box helicase 3 X-linked)
- DHX29 (DExH-box helicase 29)
- DHX36 (DEAH-box helicase 36)
- DHX57 (DExH-box helicase 57)
- DHX9 (DExH-box helicase 9)
- DNAJC3 (DnaJ heat shock protein family (Hsp40) member C3)
- EEF1AKMT1 (EEF1A lysine methyltransferase 1)
- EEF1AKMT2 (EEF1A lysine methyltransferase 2)
- EEF2 (eukaryotic translation elongation factor 2)
- EEF2KMT (eukaryotic elongation factor 2 lysine methyltransferase)
- EIF2AK4 (eukaryotic translation initiation factor 2 alpha kinase 4)
- EIF2B1 (eukaryotic translation initiation factor 2B subunit alpha)
- EIF2B2 (eukaryotic translation initiation factor 2B subunit beta)
- EIF2B3 (eukaryotic translation initiation factor 2B subunit gamma)
- EIF2B4 (eukaryotic translation initiation factor 2B subunit delta)
- EIF2B5 (eukaryotic translation initiation factor 2B subunit epsilon)
- EIF3C (eukaryotic translation initiation factor 3 subunit C)
- EIF3E (eukaryotic translation initiation factor 3 subunit E)
- EIF4A1 (eukaryotic translation initiation factor 4A1)
- EIF4A3 (eukaryotic translation initiation factor 4A3)
- EIF4G1 (eukaryotic translation initiation factor 4 gamma 1)
- EIF4G3 (eukaryotic translation initiation factor 4 gamma 3)
- EIF5A (eukaryotic translation initiation factor 5A)
- EIF6 (eukaryotic translation initiation factor 6)
- ELAVL1 (ELAV like RNA binding protein 1)
- ERBB2 (erb-b2 receptor tyrosine kinase 2)
- FASTKD3 (FASTK mitochondrial RNA regulator 3)
- FMR1 (fragile X messenger ribonucleoprotein 1)
- FXR1 (FMR1 autosomal homolog 1)
- FXR2 (FMR1 autosomal homolog 2)
- GUF1 (GTP binding elongation factor GUF1)
- HABP4 (hyaluronan binding protein 4)
- HNRNPD (heterogeneous nuclear ribonucleoprotein D)
- HNRNPU (heterogeneous nuclear ribonucleoprotein U)
- IGF2BP1 (insulin like growth factor 2 mRNA binding protein 1)
- IL6 (interleukin 6)
- ITGA2 (integrin subunit alpha 2)
- JMJD4 (jumonji domain containing 4)
- KHDRBS1 (KH RNA binding domain containing, signal transduction associated 1)
- KRT17 (keratin 17)
- LARP1 (La ribonucleoprotein 1, translational regulator)
- LARP1B (La ribonucleoprotein 1B)
- LARP4 (La ribonucleoprotein 4)
- LARP4B (La ribonucleoprotein 4B)
- LIN28A (lin-28 RNA binding posttranscriptional regulator A)
- METTL14 (methyltransferase 14, N6-adenosine-methyltransferase non-catalytic subunit)
- METTL3 (methyltransferase 3, N6-adenosine-methyltransferase complex catalytic subunit)
- METTL5 (methyltransferase 5, N6-adenosine)
- METTL8 (methyltransferase 8, tRNA N3-cytidine)
- MIF4GD (MIF4G domain containing)
- MIR15B (microRNA 15b)
- MIR16-1 (microRNA 16-1)
- MIURF (mitochondrial elongation factor 1 upstream open reading frame)
- MPV17L2 (MPV17 mitochondrial inner membrane protein like 2)
- MTOR (mechanistic target of rapamycin kinase)
- NAT10 (N-acetyltransferase 10)
- NCK1 (NCK adaptor protein 1)
- NCK2 (NCK adaptor protein 2)
- NFAT5 (nuclear factor of activated T cells 5)
- NIBAN1 (niban apoptosis regulator 1)
- NPM1 (nucleophosmin 1)
- NSUN5 (NOP2/Sun RNA methyltransferase 5)
- OGT (O-linked N-acetylglucosamine (GlcNAc) transferase)
- OTUD6B (OTU deubiquitinase 6B)
- PABPC1 (poly(A) binding protein cytoplasmic 1)
- PABPC1L (poly(A) binding protein cytoplasmic 1 like)
- PAIP1 (poly(A) binding protein interacting protein 1)
- PASK (PAS domain containing serine/threonine kinase)
- PCIF1 (phosphorylated CTD interacting factor 1)
- PINK1 (PTEN induced kinase 1)
- PIWIL2 (piwi like RNA-mediated gene silencing 2)
- PKM (pyruvate kinase M1/2)
- PKP1 (plakophilin 1)
- PLD1 (phospholipase D1)
- PLXNB2 (plexin B2)
- POLDIP3 (DNA polymerase delta interacting protein 3)
- PPP1R15A (protein phosphatase 1 regulatory subunit 15A)
- PRKCH (protein kinase C eta)
- PRKDC (protein kinase, DNA-activated, catalytic subunit)
- PRMT1 (protein arginine methyltransferase 1)
- PRR16 (proline rich 16)
- PRRC2A (proline rich coiled-coil 2A)
- PRRC2B (proline rich coiled-coil 2B)
- PYM1 (PYM1 exon junction complex associated factor)
- RBM3 (RNA binding motif protein 3)
- RMND1 (required for meiotic nuclear division 1 homolog)
- RPL26 (ribosomal protein L26)
- RPL5 (ribosomal protein L5)
- RPS27L (ribosomal protein S27 like)
- RPS4X (ribosomal protein S4 X-linked)
- RPS6KB1 (ribosomal protein S6 kinase B1)
- RPS6KB2 (ribosomal protein S6 kinase B2)
- RPUSD3 (RNA pseudouridine synthase D3)
- RPUSD4 (RNA pseudouridine synthase D4)
- SAMD4A (sterile alpha motif domain containing 4A)
- SH3BGRL (SH3 domain binding glutamate rich protein like)
- SLC6A6 (solute carrier family 6 member 6)
- SMYD5 (SMYD family member 5)
- SSB (small RNA binding exonuclease protection factor La)
- SURMIR (SLC35A4 uORF mitochondrial inner membrane regulator)
- SYNCRIP (synaptotagmin binding cytoplasmic RNA interacting protein)
- TACO1 (translational activator of cytochrome c oxidase I)
- TENT5B (terminal nucleotidyltransferase 5B)
- THBS1 (thrombospondin 1)
- TIFAB (TIFA inhibitor)
- TRUB2 (TruB pseudouridine synthase family member 2)
- UCN (urocortin)
- UHMK1 (U2AF homology motif kinase 1)
- UPF3A (UPF3A regulator of nonsense mediated mRNA decay)
- UPF3B (UPF3B regulator of nonsense mediated mRNA decay)
- UQCC2 (ubiquinol-cytochrome c reductase complex assembly factor 2)
- USP16 (ubiquitin specific peptidase 16)
- YBX1 (Y-box binding protein 1)
- YBX3 (Y-box binding protein 3)
- YTHDF1 (YTH N6-methyladenosine RNA binding protein F1)
- YTHDF2 (YTH N6-methyladenosine RNA binding protein F2)
- YTHDF3 (YTH N6-methyladenosine RNA binding protein F3)
- ZCCHC13 (zinc finger CCHC-type containing 13)
- ZCCHC4 (zinc finger CCHC-type containing 4)
